Organism: Homo sapiens
Source: Rat Genome Database disease ontology annotations
Evidence codes: IAGP association of genotype and phenotype

Genes annotated directly (4):
- IFNL4 (interferon lambda 4 (gene/pseudogene)): severity, IAGP PMID:26933517
- GSTT1 (glutathione S-transferase theta 1): susceptibility, IAGP PMID:23812950
- GSTM1 (glutathione S-transferase mu 1): susceptibility, IAGP PMID:23812950
- IFNL3 (interferon lambda 3): severity, IAGP PMID:26933517

Disease: Drug-induced Anemia
A reduction in the number of circulating erythrocytes or in the quantity of hemoglobin caused by the ingestion of some medication.
Identifier: DOID:9000548
Synonyms: Anemia caused by medication; Anemia due to medication
Parent terms: is a anemia
